microRNA set: sequestering of neurotransmitter (GO:0042137)
Species: Rattus norvegicus
Database: miEAA, GO Annotations indirect mature

microRNAs (2):
rno-miR-327 rno-miR-7a-5p
